Organism: Homo sapiens
Source: Gene Ontology annotations
Aspect: biological process
Evidence codes: IBA biological aspect of ancestor; IDA direct assay; IEA electronic annotation; IGI genetic interaction; IMP mutant phenotype

Genes annotated directly (26):
- MIR483 (microRNA 483): involved in, IMP PMID:21893058
- MIR29C (microRNA 29c): involved in, IDA (results in division of endothelial cell of umbilical vein) PMID:26045889
- NGFR (nerve growth factor receptor): involved in, IGI with RNAcentral:URS00000F6E49_9606 PMID:26268439
- MIR2355 (microRNA 2355): involved in, IDA (results in division of adult endothelial progenitor cell) PMID:28122380
- MIR503 (microRNA 503): involved in, IDA PMID:21220732
- MIR26A1 (microRNA 26a-1): involved in, IDA (results in division of adult endothelial progenitor cell) PMID:25613580; IDA (occurs in endothelial cell of umbilical vein) PMID:28602162
- MIR361 (microRNA 361): involved in, IDA (occurs in adult endothelial progenitor cell) PMID:24865854
- MIR342 (microRNA 342): involved in, IDA (results in division of endothelial cell of umbilical vein) PMID:26857067
- MIR24-1 (microRNA 24-1): acts upstream of, IDA (occurs in blood vessel endothelial cell) PMID:21788589
- MIR222 (microRNA 222): involved in, IDA (part of cellular response to fibroblast growth factor stimulus; part of cellular response to cytokine stimulus) PMID:20489169
- MIR495 (microRNA 495): involved in, IMP PMID:27538588
- PDCD10 (programmed cell death 10): involved in, IMP (occurs in endothelial cell of umbilical vein) PMID:23388056
- MIR149 (microRNA 149): acts upstream of, IMP (occurs in endothelial cell of umbilical vein) PMID:24463821
- MIR193A (microRNA 193a): involved in, IDA (results in division of embryonic blood vessel endothelial progenitor cell) PMID:28276476
- IL12B (interleukin 12B): acts upstream of, IGI with IL12A (occurs in endothelial cell of umbilical vein) PMID:30106099
- MIR15B (microRNA 15b): involved in, IDA (results in division of endothelial cell of umbilical vein) PMID:27208409
- IL12A (interleukin 12A): acts upstream of, IGI with IL12B (occurs in endothelial cell of umbilical vein) PMID:30106099
- MIR424 (microRNA 424): involved in, IDA PMID:21885851
- MIR494 (microRNA 494): involved in, IDA (results in division of endothelial cell of umbilical vein) PMID:28124060
- MIR497 (microRNA 497): involved in, IDA (results in division of adult endothelial progenitor cell) PMID:28122380
- DLL4 (delta like canonical Notch ligand 4): involved in, IDA (occurs in endothelial cell of umbilical vein) PMID:23388056
- THBS1 (thrombospondin 1): involved in, IMP (occurs in endothelial cell of umbilical vein) PMID:25660232
- MIR15A (microRNA 15a): involved in, IDA (occurs in endothelial cell of umbilical vein) PMID:22692216
- MIR16-1 (microRNA 16-1): involved in, IDA PMID:21885851; IDA (results in division of endothelial cell of umbilical vein) PMID:27748453
- MMRN2 (multimerin 2): involved in, IDA PMID:25745997; IBA; IEA
- MIR410 (microRNA 410): involved in, IDA (results in division of adult endothelial progenitor cell) PMID:28122380

Complexes and other annotated entities (2):
- hsa-miR-155-5p: acts upstream of, IDA (results in division of endothelial cell of umbilical vein) PMID:25850724
- Multimerin-2 complex: involved in, IDA PMID:25745997

GO term: negative regulation of blood vessel endothelial cell proliferation involved in sprouting angiogenesis
Any process that stops, prevents or reduces the frequency, rate or extent of blood vessel endothelial cell proliferation involved in sprouting angiogenesis.
Identifier: GO:1903588
Synonyms: down regulation of blood vessel endothelial cell proliferation involved in sprouting angiogenesis; down-regulation of blood vessel endothelial cell proliferation involved in sprouting angiogenesis; downregulation of blood vessel endothelial cell proliferation involved in sprouting angiogenesis
Parent terms: is a negative regulation of endothelial cell proliferation; is a regulation of blood vessel endothelial cell proliferation involved in sprouting angiogenesis
Regulates: negatively regulates blood vessel endothelial cell proliferation involved in sprouting angiogenesis
